Gene set: 15307139-Table2a
Species: Homo sapiens
Database: Harmonizome dataset GeneSigDB Published Gene Signatures
Study: PMID:15307139
Link: http://genesigdb.org/genesigdb/signaturedetail.jsp?signatureId=15307139-Table2a
Set type: PubMedID
Association: gene-PubMedID associations by PubMedID of publication reporting gene signature
Measurement: association by data aggregation

Genes (28):
CCNA2, CDC25B, CDH3, CKS1B, CKS2, EIF3B, ETV4, FCGR3B, FN1, FOSL1, GDF15, HMGA1, IFITM1, IGFBP5, IL4, MET, MMP11, PA2G4, PCNA, PLK1, RAN, RRM2, SPARC, TFAP4, TGFBI,
TIE1, TOP2A, WEE1
